Organism: Gallus gallus
Source: miEAA, miRBase Chromosomes mature

microRNAs (19):
gga-miR-12258-3p, gga-miR-12258-5p, gga-miR-1434, gga-miR-1565, gga-miR-1621-3p, gga-miR-1621-5p, gga-miR-1647, gga-miR-1774, gga-miR-1777, gga-miR-211, gga-miR-6593-3p, gga-miR-6593-5p, gga-miR-6615-3p, gga-miR-6615-5p, gga-miR-6666-3p, gga-miR-6693-3p, gga-miR-7, gga-miR-9-3p, gga-miR-9-5p

microRNA set: Chromosome 28
